NCOA1 (nuclear receptor coactivator 1)
Homo sapiens, ChEA3 tissue library, all tissues

Content: genes co-expressed with the factor in samples of this tissue

Co-expressed genes (300):
SSH2, SLC25A31, MARF1, RASSF2, ARHGAP26, RIPOR2, ZBTB18, LYST, SORL1, PTPRC, SLC12A6, MXD1, LRRK2, MEGF9, FRY, SMCHD1, KAT6A, DOCK8, WDR26, HERC1, BLTP1, IQSEC1, TMEM154, GLT1D1, TLR8,
NIBAN1, ITSN2, TRANK1, OGFRL1, PLXNC1, WDFY3, SIK3, SOS2, DMRTC2, AKAP13, WIPF1, FBXL5, SNN, CREBBP, PHF21A, CLEC7A, NHSL2, KDM7A, WNK1, RESF1, DDX4, TET2, CR1, MNDA, P2RY13,
PCNX1, FGL2, PRKCB, TLR1, DOCK11, NLRP1, FYB1, LILRA1, ZEB2, BOD1L1, STK31, STK4, FPR2, MYCBP2, TECPR2, VNN2, NIPBL, EVI2B, MTMR10, KAT2B, GAB2, MEFV, TLR4, CELF2, SMAP2,
TCP11L2, NAMPT, RICTOR, GCA, AOAH, RNF149, TREML2, MARCHF8, PREX1, TNFRSF10C, CDC42SE1, TREML4, SYNE1, TLR6, HECTD4, NAIP, ITM2B, CFLAR, LYN, MSL1, CYLD, EPB41, ATXN7, CTSS, NIN,
SNRK, HECA, ADGRE3, FOXO3, VPS13C, BACH1, PIK3CG, ATM, ARHGAP25, ANKRD44, GVINP1, AKNA, NLRP12, SIRPB1, CEP350, IKZF1, INKA2, KIAA0513, EIF4E3, TMEM71, MED13L, NCF2, BCL6, APBB1IP, CXCR2,
INPP4A, CSF2RB, IDS, MPEG1, JAML, MYO1F, RASGRP4, ATP8A1, APAF1, ANK2, SEC14L1, CREBRF, RBL2, TREM1, MTND5P32, BICRAL, CPEB1, PHF8, ADGRE2, DDX60L, STEAP4, PROK2, MAP3K2, GAS7, MTMR3,
UBR2, FCHSD2, TMOD2, RP5-928E24.4, ITGAX, HRH2, IL17RA, HIPK3, SLC25A37, TXNIP, USP15, UTRN, DOCK2, MACF1, ZCWPW1, XRN1, GSAP, N4BP1, IPCEF1, DYSF, FPR1, CLEC12A, RP11-34P13.15, PTAFR, TRIP12,
HIVEP2, BIN2, RNF213, CHST15, DMXL2, AQP9, FOXO4, VPS13D, C18orf63, PADI2, MAEL, KALRN, CCDC73, SIRPB2, CCR3, OSBPL8, BRWD3, IRAG1, CPEB4, SLA, SP110, DDX17, ANKS1B, MKRN1, FFAR2,
KLF13, TMEM170B, PCM1, HDAC4, RP11-925D8.3, APOL6, LNPEP, MAP7D2, LCP2, FCGR3B, HIPK1, IRF1, RAPGEF2, CEACAM3, MTND5P24, LIPN, AC013264.1, MAPK1, MARK3, JAK2, BRD10, LILRB3, TAGAP, ANKRD12, GABBR2,
MAST3, LCP1, IRAK3, FMNL1, CSF2RA, ITPKB, FYN, TLR2, USF3, KMT2A, KMT2C, PTPRJ, YPEL3, ALG13, CPPED1, HERC5, QKI, AKAP6, IL6R, EP300, CXCR1, MTURN, TREML3P, PPM1L, SPG11,
XPO6, THEMIS2, MBNL1, PARP8, AP000769.1, MYO9A, FAM168A, NFAM1, STX11, ARPP21, SYT11, ADGRE5, SYNJ1, RC3H1, ARAP2, CNOT6L, DCAF4L1, TEX13D, VSIR, PPM1A, PTK2B, RASSF5, MADD, GIT2, MAP3K5,
ACSL1, MECP2, PAK1, RP11-484L7.1, NCOA4, ATG16L2, PPP3R1, PIK3R1, CLEC4D, RBBP8P1, HYCC2, FCGR2C, BRAF, GABBR1, CDKN1B, SLC24A4, DAZL, ATP1B2, RAPGEF4, ATG2B, NABP1, FLCN, PARP14, KIAA0232, NOD2
